congenital disorder of glycosylation type IIz
Mus musculus, Alliance of Genome Resources disease annotations

A congenital disorder of glycosylation type II that is characterized by poor overall growth, severe global developmental delay, seizures, contractures, hypotonia, spasticity, and brain imaging abnormalities and that has material basis in homozygous mutation in the CAMLG gene on chromosome 5q23.

Identifier: DOID:0051053
Synonyms: CDG2Z; CDG IIz; CDGIIZ
Parent terms: is a congenital disorder of glycosylation type II; is a autosomal recessive disease
Evidence codes: IEA electronic annotation

Associated genes (1):
- Caml (calcium modulating ligand): implicated via orthology, IEA based on CAMLG (Hsa)
